Set: Hemochromatosis type 4
Species: Homo sapiens
Database: Enrichr library Rare Diseases AutoRIF ARCHS4 Predictions
Set type: genes associated with a disease
Resource: https://amp.pharm.mssm.edu/geneshot/

Genes (200):
A1CF, A2M, ABCB4, ABCG8, ACAA1, ACOX2, ACSM5, ADH1A, ADH1C, ADH6, AFM, AGFG2, AGT, AGXT, AHSG, AKR1C4, ALB, ALDH4A1, AMBP, ANG, ANGPTL3, ANXA11, AOX1, APCS, APH1A,
APOA5, APOC1, APOC2, APOC3, APOC4-APOC2, APOH, ARAP1, ARG1, ASGR1, ASGR2, ASL, BAAT, C1RL, C1S, C2, C3, C3P1, C4A, C4B, C4BPA, C5, C6, C8A, C8B, CERS2,
CFB, CFHR2, CFHR5, CFI, CPB2, CTDSP1, CTSA, CYP27A1, CYP2C8, CYP2C9, CYP2D6, CYP2E1, CYP4A11, CYP4F12, CYP4F2, CYP4F3, DNM2, DPYS, ENTPD5, EPHX1, F11, F2, F5, F7, F9,
FABP1, FCGRT, FGA, FGB, FGG, FGL1, FMO5, FTCD, FURIN, G6PC1, GAA, GAK, GJB1, GLUD1, GLYCTK, GRN, GYS2, H6PD, HAO1, HGD, HGFAC, HNF4A, HNMT, HP, HPD,
HPN, HPR, HPX, HSD17B6, IGF2R, IL13RA1, INHBC, ISY1-RAB43, ITIH1, ITIH2, ITIH3, ITIH4, KHNYN, KIAA2013, KNG1, LAMP1, LASP1, LRG1, LRP10, LRP5, MAT1A, MBL2, MGAT1, MGAT4B, MLXIPL,
MOGS, MST1, MST1P2, MTND4P20, NAGLU, NR1H4, NR1I2, NUCB1, OAF, OGFR, ORM1, ORM2, ORMDL3, OTC, P4HB, PACSIN2, PAH, PC, PCK2, PLG, PON1, POR, PROC, PRODH2, RBP5,
RP4-608O15.3, RP5-966M1.6, RRBP1, RXRA, SAA4, SBNO2, SDF4, SEC16B, SELENOP, SEMA4G, SEPHS2, SERPINA1, SERPINA11, SERPINA3, SERPINA4, SERPINA5, SERPINA7, SERPINC1, SERPIND1, SERPINF2, SERPING1, SLC22A1, SLC22A7, SLC25A47, SLC2A2,
SLC38A10, SLC38A3, SLC39A14, SLCO1B1, SNTB1, STAT6, SURF4, TBC1D2B, TDO2, TF, TGOLN2, TMBIM1, TMEM127, TMEM176A, TNFRSF1A, TRIM25, UGT1A4, UGT2B10, UGT2B4, UGT2B7, UROC1, VNN1, VTN, WDR81, ZDHHC5
